rno-miR-483-3p
Rattus norvegicus, miRDB v6.0

Method: targets predicted by MirTarget, scored from 50 to 100; a score above 80 is most likely real

Predicted targets, score 80 to 90 (9):
Ddx6, Phldb1, Tspan3, Ago4, Msh3, Klf6, Ankrd24, Polr3gl, Ythdf1

Predicted targets, score 90 to 100 (2):
- Bckdk (branched chain ketoacid dehydrogenase kinase)
- Nod2 (nucleotide-binding oligomerization domain containing 2)
